congenital progressive bone marrow failure-B-cell immunodeficiency-skeletal dysplasia syndrome
Homo sapiens, GenCC gene-disease validity submissions

Identifier: MONDO:0033683

Genes (1):
- MYSM1 (Myb like, SWIRM and MPN domains 1): supportive (autosomal recessive, Orphanet) PMID:28115216
